Organism: Homo sapiens
Source: ChEA3 tissue library, lung
Content: genes co-expressed with the factor in samples of this tissue

Co-expressed genes (300):
CYBB, FPR3, CTSS, SIGLEC1, SLCO2B1, MS4A7, MRC1, MSR1, ADA2, CLEC7A, MARCHF1, SAMHD1, HLA-DMB, TLR8, ALOX5, NCKAP1L, MPEG1, SLC15A3, FKBP15, FGD2, RASSF4, C1QC, CSF1R, OLR1, NCF2,
CD163, TLR7, CMKLR1, SPI1, ASAH1, HK3, ACP5, FCGR3A, SLAMF8, MAFB, GLUL, LIPA, WDFY4, LTA4H, LAIR1, FCHO2, MS4A6A, HLA-DRA, CD4, HLA-DPA1, MAN2B1, ATP6V1B2, MS4A14, LAPTM5, GM2A,
HLA-DOA, HLA-DMA, GRK3, OSBPL11, CTSZ, ITGAX, FGL2, LYZ, SIDT2, SAMD9L, APOC1, LPL, ZMYND15, CIITA, SLC11A1, JAK2, GSAP, PARVG, ITGAM, THEMIS2, C1QA, MTMR10, PLXDC2, CD68, SLFN11,
FCGRT, EMILIN2, APOBR, SIRPA, NLRC4, CD300LF, CD302, APOE, ALDH2, PARP12, GPR34, FCGR1A, COL8A2, TLR4, FCGR2C, ADPRH, IQSEC1, NFAM1, CCR1, GPD1, ADCY7, SYK, MAN1A1, OTUD1, TYMP,
CXCL16, FLVCR2, CD74, VASH1, ITM2B, LILRB1, HCK, ADAMTSL4, C1QB, OSCAR, LILRB2, IRF8, MARCO, RNF144B, CSF2RB, PLBD1, QKI, DOCK2, MEF2A, MCEMP1, IRF5, NHLRC3, DDX60L, PSAP, GPNMB,
DOK3, RNASE6, TBC1D9, SGK3, C1orf162, LGALS9, GBP1, HNMT, APOL6, SLC43A2, DPYD, P2RX7, GLIPR2, RNF13, HLA-DPB1, PLCB2, NPL, SERPING1, FCGR1BP, DOCK8, RASGEF1B, SLC7A7, CERT1, ARAP1, ARRB2,
FGD5, ARHGAP31, FGR, MR1, TLR1, GRN, PTPRO, ZCCHC2, C2, GGA2, MS4A4A, IRAK3, DOCK11, CD86, KCTD12, SGK1, GK, CREBL2, MKNK1, SORT1, SNX10, EPSTI1, TNFSF13, BHLHE41, P2RY13,
CLEC12A, HSD17B4, GLDN, ACE, SH2B3, MANBA, C9orf72, RAPGEF1, PTAFR, RMDN3, MOB3B, BTK, PPT1, ABCG1, SELENOP, AIF1, CTSO, TMEM150B, LILRB5, ACSL1, SCPEP1, CXCL9, STAT2, ENPP4, NRROS,
TREM2, LILRB4, NAIP, COLEC12, OAS2, STX12, RAP1A, DHX58, ADGRE4P, HEXB, IFI30, SIGLEC9, GBP4, OVCH1, IGSF6, ARHGEF10L, XXBAC-BPG541D20.6, RNF130, MMP19, FCGR1CP, PNPLA6, SERPINA1, DRAM1, CLIC2, LY86,
CPVL, PARP9, SLC8A1, CLEC10A, TRIM22, ADAP2, P2RY14, CAT, FIG4, SIRPB2, RASSF2, CTSB, TREM1, EGR2, TNFRSF14, PLXNC1, SLC22A15, LRRFIP1, CTSD, RRAGD, VSIG4, TNFSF12, IL17RA, PARP14, CCL18,
AOC3, PRAM1, DENND5A, FBXL5, C3AR1, HLA-DQB1, WAS, PTPRE, TDRD6, SNX1, THBD, SIRPB1, ADORA3, CNDP2, RGL1, SLC31A2, MNDA, ARRDC4, IQSEC3, LILRB3, CCDC88B, RNF146, EVL, IL6R, KCNAB2,
MCOLN1, SLC1A3, AQP4, SH3BP5, FGD4, STAB1, GAS7, TMEM273, GNAQ, ANOS1, NAPSB, SLC39A8, DPEP2, CD33, RNF149, FBP1, NPNT, SUSD6, CFLAR, CALCOCO1, PLXND1, CEBPA, MYD88, TYROBP, IFIT3

Transcription factor: TFEC (transcription factor EC)
